Facial dysmorphism-developmental delay-behavioral abnormalities syndrome due to WAC point mutation
Homo sapiens, Orphanet rare diseases and associated genes

Identifier: ORPHA:466950
Parent terms: is a WAC-related facial dysmorphism-developmental delay-behavioral abnormalities syndrome

Associated genes (1):
- WAC (WW domain containing adaptor with coiled-coil): disease-causing germline mutation(s) (loss of function), PMID:26264232
